Transcription factor: SCMH1 (Scm polycomb group protein homolog 1)
Species: Homo sapiens
Database: ChEA3 tissue library, ovary
Content: genes co-expressed with the factor in samples of this tissue

Co-expressed genes (300):
EPB41L2, HSD3BP1, MTND4P4, UNC5C, GRAMD1B, ZEB2, GPC6, FHIP1B, NR5A2, KIF13B, CPM, SLC49A3, PORCN, GATA6, TCAF1P1, KLHL4, EGR4, CD99, ALAD, AGAP13P, FKBP5, SLC47A1, SELENON, RREB1, STAT5B,
DPYSL3, DHCR24, SLC46A3, TMEM229B, PTGS2, SLC2A4, HSD11B1, AOC3, GREB1, UGP2, NPTX2, FOXO1, SLC22A8, TMEM94, SIMC1, RDX, SPHKAP, ENTPD6, SORBS2, TCAF1, WDR81, PRKAR2B, C3orf36, ZFAND5, TAB3,
TNFSF11, APPL2, CALR4P, RP11-1113L8.2, PRKX, IL6ST, SLC23A2, ITGA9, HSD3B2, GLDN, ARHGAP20, TMEM200A, BSDC1, ALDH3A2, RPL17P46, TMEM229A, FOSB, MUM1, ACSS1, SUN2, SEMA3A, VSIG8, MED25, CCDC184, PLP1,
TP53INP2, STAR, RTL9, TMEM150C, HPCAL4, MRTFA, PXYLP1, RP11-815D16.1, ZBED8, LRRC8A, BEND3P2, ADORA2BP1, TECRL, ITPR1, RP11-419M24.5, SLCO2A1, RUNX2, SH3BP5, TRIOBP, EGR1, RP11-299H22.3, SMARCA1, THBS4, GASK1B, AQP2,
ZNF275, WFIKKN1, SH2D7, ATP1A1, NPY2R, RP11-510M2.4, CITED1, MBOAT4, CRISPLD2, RP11-385D13.1, MFSD6L, SRPX, MTND3P2, HDAC6, KIFAP3, NUDT16, SFRP5, PLEKHG7, JCAD, GPR75, RP11-927P21.7, TGM4, WIPF3, OR51F5P, PCSK6,
CYP51A1P2, RP11-217F16.1, SLC6A6, ASS1P1, ZNF189, ATRIP, MED28P8, USP16, RAB44, MGARP, KRTAP5-9, RP11-97N10.1, CDH22, USP17L18, FNDC4, PTCRA, WI2-1896O14.1, ST3GAL4, SCARB1, RP6-218J18.2, AMELX, FOS, SLC25A5P5, HSPB3, OR51H2P,
Z95704.3, NT5C1A, RP11-397E7.4, TET3, CUL4B, KRTAP10-13P, LGALS7, ADCY10P1, RP11-747H12.1, MDFIC, BTN2A1, MTND1P11, KRT8P23, RP11-549A6.1, FIG4, SEPTIN6, AFF2, FLRT2, NFIC, CICP11, CNGA4, AADAC, RFPL3S, AMOTL1, PLA2G4A,
RP5-964H19.2, P2RX6, SLC1A7, TNS2, IFNL4, CACNA1C, MAML2, CLRN2, SUMO2P17, C6orf47, MTND4LP10, GATA4, RP5-1055C14.6, KSR2, CSDC2, RAPGEF4, RP3-497J21.1, AC018442.1, RP5-901A4.5, CICP20, ZCCHC14, OR51I1, RHOU, GARIN5B, RAB11FIP3,
OR8H1, DENND2B, BTN1A1, GALNTL6, NPR2, BTBD6P1, FDX1, MAP3K5, C11orf96, CCDC85A, ABCA17P, PRKCH, SLC5A5, RP11-692E14.1, ZSWIM5, JUN, SEMA6A, PARM1, RP11-296P7.4, CHD3, RGL1, DCDC2B, TOM1L2, NREP, PWWP3B,
RP11-565H13.3, YBX1P4, RP11-872D17.8, CH507-254M2.4, ELOVL5, RP11-1023L17.1, SEPTIN4, OR2A12, RP11-1109M24.15, PPP1R21, LINGO2, SARM1, RP11-677O4.4, THBD, PDE10A, ADAMTS9, CLCN3, DRG1, RPL21P133, FHOD3, CRYAA, NOBOX, CCDC69, ECE1, ITPKC,
ZBTB14, ADRB3, RP11-560A7.1, GSTA4, DOCK8-AS1, LCN9, UBE2FP1, NECAB2, MFSD6, DIRAS3, DUX4L27, PEG3, CST2, OR7E8P, RP11-807H22.5, UBXN11, RBP1, SPATA31A7, CNN2P7, CCDC154, TBC1D9B, EXOGP1, CCKBR, PHF10, CHIC2,
ELK1, CTD-2258A20.3, ZNF724, MRAP, IRX1, HSPG2, ACTL7B, PRKCA, HDC, RP1-4G17.5, ARMCX3, SOX10, MRO, TSNARE1, SAXO4, NPIPB4, DNHD1, OSCAR, BCORL1, C1orf141, PLEKHH1, EEF1DP5, EPHA1, CYP11A1, C2CD2
